Organism: Mus musculus
Source: TFLink, small- and large-scale evidence (part 1 of 3)

Targets (9471):
1110004F10Rik, 1500011B03Rik, 1700001O22Rik, 1700018B08Rik, 1700020L13Rik, 1700028K03Rik, 1700056E22Rik, 1810024B03Rik, 1810062G17Rik, 2010109A12Rik, 2200002D01Rik, 2200002J24Rik, 2210016L21Rik, 2210418O10Rik, 2310009B15Rik, 2310022A10Rik, 2310033P09Rik, 2410002F23Rik, 2510039O18Rik, 2610021A01Rik, 2610318N02Rik, 2810021J22Rik, 2810408A11Rik, 3110001I22Rik, 3300002I08Rik,
4833439L19Rik, 4921504E06Rik, 4921513I03Rik, 4930447C04Rik, 4930519G04Rik, 4930519P11Rik, 4930544D05Rik, 4930550C14Rik, 4930558K02Rik, 4931422A03Rik, 4933406P04Rik, 4933415A04Rik, 4933424G06Rik, 4933427D14Rik, 4933430I17Rik, 6430548M08Rik, 6820408C15Rik, 8030474K03Rik, 9430015G10Rik, 9430097D07Rik, 9530068E07Rik, A2m, A330017A19Rik, A430033K04Rik, A4galt,
A730071L15Rik, A830005F24Rik, A930002H24Rik, A930004D18Rik, AA474408, AA986860, Aaas, Aacs, Aadat, Aagab, Aak1, Aamdc, Aamp, Aar2, Aars1, Aars2, Aarsd1, Aasdh, Aasdhppt, Aatf, Aatk, Abca14, Abca17, Abca2, Abca3,
Abca4, Abca5, Abca7, Abca8b, Abcb10, Abcb1b, Abcb6, Abcb7, Abcb8, Abcb9, Abcc1, Abcc4, Abcc5, Abcd1, Abcd3, Abcd4, Abce1, Abcf1, Abcf2, Abcf3, Abcg1, Abcg2, Abhd10, Abhd11, Abhd12,
Abhd13, Abhd14a, Abhd14b, Abhd16a, Abhd17a, Abhd17b, Abhd18, Abhd2, Abhd3, Abhd4, Abhd5, Abhd6, Abhd8, Abi1, Abi2, Abi3, Abitram, Abl1, Abl2, Ablim1, Ablim2, Abr, Abracl, Abraxas1, Abraxas2,
Abt1, Abtb1, Abtb2, Abtb3, Acaa1a, Acaa2, Acaca, Acacb, Acad10, Acad11, Acad12, Acad8, Acad9, Acadm, Acads, Acadsb, Acadvl, Acap2, Acap3, Acat1, Acat2, Acbd3, Acbd4, Acbd5, Acbd6,
Acbd7, Accs, Acd, Acer3, Ache, Acin1, Ackr3, Acly, Aco1, Aco2, Acot1, Acot13, Acot7, Acot8, Acot9, Acox1, Acox3, Acp1, Acp2, Acp3, Acp6, Acrbp, Acsf2, Acsl1, Acsl3,
Acsl4, Acss2, Actb, Actg1, Actl6a, Actn1, Actn2, Actn3, Actn4, Actr10, Actr1a, Actr1b, Actr3, Actr3b, Actr5, Actr6, Acvr1b, Acvr2b, Acy3, Acyp1, Ada, Adad2, Adam10, Adam15, Adam17,
Adam19, Adam23, Adam5, Adam9, Adamts10, Adamts14, Adamts17, Adamts9, Adamtsl2, Adamtsl5, Adap2, Adar, Adarb1, Adat1, Adat3, Adck1, Adck2, Adck5, Adcy3, Adcyap1, Adcyap1r1, Add1, Add3, Adgra2, Adgra3,
Adgrb3, Adgre5, Adgrg1, Adgrl3, Adgrv1, Adh5, Adhfe1, Adipor1, Adipor2, Adk, Adm2, Adnp, Ado, Adora2b, Adpgk, Adprh, Adprhl1, Adprm, Adprs, Adrb1, Adrm1, Adsl, Adss1, Adss2, Aebp1,
Aen, Afap1, Aff1, Aff4, Afg1l, Afg2a, Afg3l2, Afmid, Afp, Aga, Agap1, Agap3, Agbl3, Agbl5, Agfg1, Agfg2, Aggf1, Agk, Agl, Ago1, Ago2, Ago3, Agpat1, Agpat2, Agpat4,
Agpat5, Agps, Agtpbp1, Agtr1a, Agtrap, Ahctf1, Ahcy, Ahcyl1, Ahcyl2, Ahdc1, Ahnak2, Ahrr, Ahsa1, Ahsa2, AI854703, AI987944, Aida, Aifm1, Aim2, Aimp2, Aip, Aire, Airim, Ajm1, Ak2,
Ak6, Ak8, Ak9, Akain1, Akap1, Akap10, Akap11, Akap13, Akap17b, Akap5, Akap7, Akap8l, Akip1, Akirin1, Akirin2, Akr1a1, Akr1b10, Akr1c19, Akr1e1, Akr7a5, Akt1s1, Akt3, Aktip, Alad, Alas1,
Alcam, Aldh16a1, Aldh18a1, Aldh1b1, Aldh2, Aldh3a2, Aldh4a1, Aldh6a1, Aldh7a1, Aldh9a1, Aldoa, Aldoc, Alg1, Alg10, Alg11, Alg12, Alg13, Alg14, Alg2, Alg3, Alg6, Alkbh1, Alkbh2, Alkbh3, Alkbh4,
Alkbh5, Alkbh6, Alkbh7, Alkbh8, Alms1, Alox12, Alox12e, Aloxe3, Alpl, Als2, Als2cl, Alyref, Alyref2, Amacr, Ambra1, Amd1, Amdhd1, Amdhd2, Amhr2, Amigo3, Amn1, Amotl2, Ampd2, Ampd3, Amph,
Amt, Amz1, Amz2, Anapc1, Anapc10, Anapc11, Anapc13, Anapc15, Anapc16, Anapc2, Anapc4, Anapc5, Ang, Angel1, Angel2, Angptl2, Ank1, Ank2, Ank3, Ankef1, Ankfy1, Ankhd1, Ankib1, Ankle1, Ankle2,
Ankmy1, Ankmy2, Ankra2, Ankrd10, Ankrd12, Ankrd13a, Ankrd13c, Ankrd16, Ankrd17, Ankrd2, Ankrd24, Ankrd26, Ankrd27, Ankrd28, Ankrd33b, Ankrd35, Ankrd37, Ankrd39, Ankrd40, Ankrd42, Ankrd46, Ankrd50, Ankrd54, Ankrd6, Ankrd9,
Anks1, Anks3, Anks6, Ankzf1, Anln, Ano10, Ano3, Ano6, Ano9, Anp32a, Anp32e, Anpep, Antkmt, Anxa11, Anxa4, Anxa5, Anxa6, Aox3, Ap1ar, Ap1b1, Ap1g1, Ap1g2, Ap1m1, Ap1s1, Ap1s2,
Ap1s3, Ap2a1, Ap2a2, Ap2b1, Ap2m1, Ap2s1, Ap3b1, Ap3b2, Ap3d1, Ap3m1, Ap3m2, Ap3s1, Ap3s2, Ap4b1, Ap4e1, Ap4m1, Ap5b1, Ap5m1, Ap5s1, Ap5z1, Apaf1, Apba1, Apba3, Apbb1, Apbb2,
Apbb3, Apc, Apcdd1, Apeh, Apela, Apex1, Apex2, Aph1a, Aph1b, Aph1c, Api5, Apip, Aplf, Aplp2, Apmap, Apoc1, Apoe, Apol7a, Apoo, Apool, App, Appbp2, Appl1, Appl2, Aprt,
Aptx, Aqp3, Aqr, Araf, Arap1, Arb2a, Arc, Arcn1, Arel1, Arf1, Arf2, Arf3, Arf4, Arf6, Arfgap1, Arfgap2, Arfgap3, Arfip1, Arfip2, Arfrp1, Arglu1, Arhgap1, Arhgap10, Arhgap11a, Arhgap12,
Arhgap17, Arhgap18, Arhgap19, Arhgap21, Arhgap22, Arhgap23, Arhgap26, Arhgap27, Arhgap29, Arhgap31, Arhgap35, Arhgap42, Arhgap44, Arhgap45, Arhgap8, Arhgdia, Arhgef1, Arhgef10, Arhgef10l, Arhgef11, Arhgef12, Arhgef15, Arhgef17, Arhgef18, Arhgef19,
Arhgef2, Arhgef39, Arhgef4, Arhgef7, Arhgef9, Arid1a, Arid2, Arid3a, Arid3b, Arid4a, Arid4b, Arid5a, Arih1, Arih2, Ark2c, Ark2n, Arl1, Arl10, Arl14ep, Arl15, Arl16, Arl2, Arl2bp, Arl3, Arl4a,
Arl4d, Arl5a, Arl5b, Arl5c, Arl6, Arl6ip1, Arl6ip5, Arl6ip6, Arl8b, Armc1, Armc10, Armc5, Armc6, Armc7, Armc8, Armc9, Armcx1, Armcx2, Armcx4, Armcx5, Armh3, Armh4, Arnt, Arnt2, Arpc1a,
Arpc1b, Arpc2, Arpc3, Arpc4, Arpc5, Arpc5l, Arpp19, Arrb2, Arrdc1, Arrdc2, Arrdc3, Arrdc4, Art5, Arv1, Arvcf, Arx, As3mt, Asah1, Asap1, Asap2, Asb1, Asb13, Asb15, Asb3, Asb6,
Asb7, Ascc1, Ascc3, Ascl4, Asf1a, Asf1b, Ash1l, Ash2l, Asic3, Asl, Asns, Asnsd1, Aspa, Asph, Aspscr1, Asrgl1, Ass1, Aste1, Asxl1, Asxl2, Asz1, Atad1, Atad2, Atad2b, Atad3a,
Atad5, Atat1, Ate1, Atf1, Atf2, Atf3, Atf4, Atf5, Atf6, Atf7, Atf7ip2, Atg10, Atg101, Atg12, Atg13, Atg14, Atg16l1, Atg16l2, Atg2a, Atg2b, Atg3, Atg4b, Atg4c, Atg4d, Atg5,
Atg7, Atg9a, Atic, Atl1, Atl3, Atm, Atmin, Atn1, Atosa, Atosb, Atox1, Atp10d, Atp11b, Atp11c, Atp13a1, Atp13a2, Atp13a3, Atp1a1, Atp1a2, Atp1b1, Atp1b2, Atp1b3, Atp23, Atp2a2, Atp2b1,
Atp2c1, Atp4a, Atp5f1a, Atp5f1b, Atp5f1c, Atp5f1d, Atp5f1e, Atp5if1, Atp5mc1, Atp5mc2, Atp5mc3, Atp5me, Atp5mf, Atp5mj, Atp5mk, Atp5pb, Atp5pd, Atp5pf, Atp5po, Atp6ap1, Atp6ap2, Atp6v0a1, Atp6v0a2, Atp6v0b, Atp6v0c,
Atp6v0d1, Atp6v0e, Atp6v0e2, Atp6v1a, Atp6v1b2, Atp6v1c1, Atp6v1d, Atp6v1e1, Atp6v1f, Atp6v1g1, Atp6v1g2, Atp6v1h, Atp7a, Atp7b, Atp8b2, Atp8b3, Atp8b5, Atp9b, Atpaf1, Atpaf2, Atpsckmt, Atr, Atraid, Atrip, Atrn,
Atrnl1, Atrx, Atxn1, Atxn10, Atxn1l, Atxn2, Atxn2l, Atxn3, Atxn7l1, Atxn7l2, Atxn7l3, Atxn7l3b, AU040320, AU041133, Auh, Aunip, Aup1, Aurka, Aurkaip1, Auts2, Avl9, AW146154, AW554918, Axdnd1, Axin1,
Axin2, Axl, Azi2, Azin1, Azin2, B230217C12Rik, B2m, B3galt4, B3gat3, B3gnt5, B3gnt7, B4galnt1, B4galnt3, B4galnt4, B4galt1, B4galt3, B4galt5, B4galt6, B4galt7, Babam1, Babam2, Bacc1, Bace1, Bach1, Bad,
Bag1, Bag3, Bag5, Bag6, Bahcc1, Bahd1, Baiap2, Baiap2l1, Baiap2l2, Bak1, Banf1, Banp, Bap1, Bard1, Barhl1, Barhl2, Basp1, Batf2, Bax, Baz1a, Baz2b, BB014433, Bbc3, Bbip1, Bbof1,
Bbs1, Bbs12, Bbs4, Bbs5, Bbs7, Bbs9, Bbx, BC024978, BC025920, BC049762, BC051142, Bcam, Bcan, Bcap29, Bcap31, Bcar3, Bcas1, Bcas2, Bcas3, Bcat1, Bcat2, Bccip, Bcdin3d, Bche, Bckdha,
Bckdhb, Bckdk, Bcl10, Bcl2l1, Bcl2l11, Bcl2l12, Bcl2l13, Bcl2l2, Bcl3, Bcl6, Bcl6b, Bcl7a, Bcl7b, Bcl7c, Bcl9, Bclaf1, Bclaf3, Bcorl1, Bcs1l, Bdh2, Bdp1, Becn1, Bend3, Bend4, Bet1,
Bet1l, Bfar, Bhlhb9, Bhlhe40, Bicd1, Bicd2, Bicdl1, Bicdl2, Bid, Bin2, Bin3, Birc2, Birc3, Birc5, Birc6, Blcap, Blm, Blmh, Bloc1s1, Bloc1s2, Bloc1s3, Bloc1s4, Bloc1s5, Bloc1s6, Bltp1,
Bltp3a, Bltp3b, Blvra, Blvrb, Bmal1, Bmf, Bmp4, Bmp6, Bmpr2, Bms1, Bmyc, Bnip2, Bnip3, Bnip3l, Bod1, Bod1l, Bok, Bola1, Bola2, Bola3, Bop1, Borcs5, Borcs6, Borcs8, Bpgm,
Bphl, Bpnt1, Bpnt2, Braf, Brap, Brat1, Brca1, Brca2, Brcc3, Brd10, Brd2, Brd3, Brd4, Brd8, Brd9, Brdt, Brf1, Brf2, Bri3, Brip1, Brix1, Brk1, Brme1, Brms1, Brms1l,
Brox, Brpf1, Brpf3, Brsk2, Brwd1, Brwd3, Bsdc1, Bsg, Bspry, Bst2, Btaf1, Btbd10, Btbd3, Btbd6, Btbd7, Btbd8, Btd, Btf3, Btf3l4, Btg1, Btg2, Btg3, Btrc, Bub1, Bub1b,
Bub3, Bud13, Bud23, Bud31, Bysl, Bzw1, Bzw2, C1d, C1galt1, C1galt1c1, C1qa, C1qbp, C1ql1, C1ql4, C1qtnf1, C1rl, C2, C2cd2, C2cd3, C2cd4b, C2cd4c, C2cd5, C8g, Ca11, Ca13,
Ca5a, Ca5b, Ca7, Caap1, Cab39, Cab39l, Cabin1, Cabp1, Cabyr, Cacfd1, Cachd1, Cacna1a, Cacna1b, Cacna1c, Cacna1d, Cacna1g, Cacna2d2, Cacnb3, Cacng2, Cacng3, Cacng6, Cactin, Cacul1, Cacybp, Cad,
Cadm1, Cadm4, Cage1, Calca, Calcoco1, Calcoco2, Cald1, Calhm5, Calm1, Calm2, Calm3, Calr, Calr3, Calu, Camk1, Camk1d, Camk2b, Camk2d, Camk2g, Camk2n2, Camkk1, Camkmt, Caml, Camsap1, Camsap2,
Camsap3, Camta1, Camta2, Cand1, Canx, Cap1, Capn15, Capn7, Capn8, Capns1, Caprin2, Capza1, Capza2, Capzb, Card19, Carf, Carhsp1, Carm1, Carmil1, Carnmt1, Carns1, Cars1, Cars2, Casc3, Casp2,
Casp3, Casp6, Casp8ap2, Casp9, Casq1, Cast, Castor1, Castor2, Casz1, Cat, Catip, Catsper2, Catsperd, Catspere2, Catsperz, Cavin1, Cbarp, Cbfb, Cbl, Cblb, Cblc, Cbln1, Cbln3, Cbr1, Cbr4,
Cbs, Cbx1, Cbx2, Cbx5, Cbx6, Cbx7, Cby1, Cc2d1a, Cc2d1b, Cc2d2a, Ccar1, Ccdc107, Ccdc112, Ccdc116, Ccdc117, Ccdc12, Ccdc124, Ccdc126, Ccdc134, Ccdc136, Ccdc137, Ccdc138, Ccdc14, Ccdc146, Ccdc15,
Ccdc150, Ccdc157, Ccdc159, Ccdc160, Ccdc163, Ccdc167, Ccdc17, Ccdc170, Ccdc171, Ccdc172, Ccdc174, Ccdc18, Ccdc181, Ccdc186, Ccdc191, Ccdc192, Ccdc22, Ccdc25, Ccdc28a, Ccdc30, Ccdc32, Ccdc34, Ccdc38, Ccdc39, Ccdc40,
Ccdc43, Ccdc47, Ccdc50, Ccdc51, Ccdc57, Ccdc59, Ccdc61, Ccdc62, Ccdc63, Ccdc68, Ccdc71, Ccdc73, Ccdc74a, Ccdc77, Ccdc78, Ccdc82, Ccdc83, Ccdc85a, Ccdc85b, Ccdc86, Ccdc87, Ccdc88a, Ccdc88c, Ccdc9, Ccdc90b,
Ccdc91, Ccdc92, Ccdc92b, Ccdc93, Ccdc97, Cchcr1, Ccl25, Ccl27a, Ccm2, Ccn1, Ccn2, Ccna2, Ccnb1, Ccnb1ip1, Ccnb2, Ccnc, Ccnd1, Ccnd3, Ccndbp1, Ccne1, Ccne2, Ccnf, Ccng1, Ccng2, Ccnh,
Ccni, Ccnj, Ccnk, Ccnl1, Ccnl2, Ccno, Ccnq, Ccnt1, Ccnt2, Ccny, Ccnyl1, Ccp110, Ccpg1, Ccr10, Ccs, Ccsap, Ccser2, Cct2, Cct3, Cct4, Cct5, Cct6b, Cct7, Cct8, Ccz1,
Cd109, Cd151, Cd164, Cd164l2, Cd1d1, Cd2ap, Cd2bp2, Cd320, Cd34, Cd37, Cd40, Cd46, Cd47, Cd55, Cd59a, Cd59b, Cd63, Cd68, Cd81, Cd9, Cdadc1, Cdan1, Cdc123, Cdc14b, Cdc16,
Cdc20, Cdc23, Cdc25a, Cdc25b, Cdc25c, Cdc26, Cdc27, Cdc34, Cdc37, Cdc37l1, Cdc40, Cdc42, Cdc42bpb, Cdc42bpg, Cdc42ep2, Cdc42ep4, Cdc42se2, Cdc45, Cdc50a, Cdc5l, Cdc6, Cdc7, Cdc73, Cdca2, Cdca3,
Cdca4, Cdca5, Cdca7l, Cdca8, Cdh1, Cdh10, Cdh24, Cdh3, Cdip1, Cdipt, Cdiptos, Cdk1, Cdk10, Cdk11b, Cdk12, Cdk13, Cdk16, Cdk17, Cdk18, Cdk19, Cdk2, Cdk2ap1, Cdk2ap2, Cdk4, Cdk5,
Cdk5rap1, Cdk5rap2, Cdk5rap3, Cdk7, Cdk8, Cdk9, Cdkal1, Cdkl5, Cdkn1a, Cdkn1b, Cdkn1c, Cdkn2a, Cdkn2aip, Cdkn2b, Cdkn2d, Cdnf, Cdo1, Cdon, Cdpf1, Cdr2, Cdr2l, Cds2, Cdt1, Cdv3, Ceacam10,
Cebpa, Cebpd, Cebpg, Cebpz, Cebpzos, Cecr2, Celf5, Celf6, Celsr2, Cemip2, Cenatac, Cend1, Cenpa, Cenpb, Cenpc1, Cenpe, Cenpf, Cenph, Cenpi, Cenpk, Cenpl, Cenpm, Cenpn, Cenpo, Cenpp,
Cenps, Cenpt, Cenpu, Cenpw, Cep104, Cep112, Cep120, Cep126, Cep128, Cep131, Cep135, Cep152, Cep162, Cep164, Cep170, Cep19, Cep192, Cep20, Cep250, Cep295, Cep350, Cep44, Cep55, Cep57, Cep57l1,
Cep63, Cep68, Cep72, Cep76, Cep78, Cep83, Cep85, Cep85l, Cep89, Cep95, Cept1, Cerkl, Cers1, Cers2, Cers4, Cers6, Cetn2, Cetn3, Cetn4, Cfap100, Cfap157, Cfap184, Cfap20, Cfap20dc, Cfap210,
Cfap251, Cfap263, Cfap300, Cfap36, Cfap410, Cfap44, Cfap45, Cfap46, Cfap52, Cfap54, Cfap57, Cfap61, Cfap69, Cfap70, Cfap74, Cfap77, Cfap91, Cfap97, Cfap97d1, Cfdp1, Cfl1, Cfl2, Cflar, Cgn, Cgrrf1,
Chac1, Chac2, Chadl, Chaf1a, Chaf1b, Champ1, Chchd1, Chchd2l2, Chchd3, Chchd4, Chchd5, Chchd6, Chchd7, Chd1, Chd1l, Chd2, Chd4, Chd5, Chd6, Chd9, Chek1, Cherp, Chfr, Chga, Chic1,
Chic2, Chid1, Chka, Chkb, Chmp1a, Chmp2a, Chmp2b, Chmp3, Chmp4b, Chmp4c, Chmp5, Chmp6, Chmp7, Chn1, Chordc1, Chp1, Chpf, Chpf2, Chpt1, Chrdl2, Chrm5, Chrna7, Chrnb4, Chrnd, Chrne,
Chst12, Chst14, Chst2, Chst3, Chst8, Chtf18, Chtf8, Chtop, Chuk, Churc1, Ciao1, Ciao2a, Ciao2b, Ciao3, Ciapin1, Ciart, Cib1, Cib2, Cibar2, Cic, Cilk1, Cimap2, Cimip2a, Cinp, Cip2a,
Cipc, Cirbp, Cirsr, Cisd1, Cisd2, Cisd3, Cish, Cit, Cited2, Cited4, CK137956, Ckap2, Ckap2l, Ckap5, Ckb, Cklf, Cks2, Clasrp, Clba1, Clcc1, Clcn2, Clcn3, Clcn4, Clcn5, Clcn6,
Clcn7, Cldn3, Cldn4, Cldn5, Cldnd1, Clec16a, Clec2d, Clec4g, Clgn, Clhc1, Clic1, Clic4, Clint1, Clip1, Clip3, Clk1, Clk2, Clk4, Cln5, Cln8, Clns1a, Clp1, Clpb, Clpp, Clptm1,
Clptm1l, Clspn, Clta, Cltc, Clu, Cluh, Clybl, Cmas, Cmbl, Cmc1, Cmc2, Cmc4, Cmklr1, Cmpk1, Cmss1, Cmtm4, Cmtm6, Cmtm7, Cmtm8, Cmtr1, Cmtr2, Cnbd2, Cnbp, Cndp2, Cnep1r1,
Cnga3, Cnih1, Cnih4, Cnksr3, Cnn3, Cnnm2, Cnnm3, Cnot1, Cnot10, Cnot11, Cnot12, Cnot2, Cnot3, Cnot4, Cnot6l, Cnot7, Cnot8, Cnot9, Cnp, Cnppd1, Cnpy2, Cnpy3, Cnpy4, Cnst, Cntd1,
Cntln, Cntn2, Cntnap5c, Cntrl, Cntrob, Coa3, Coa4, Coa5, Coa6, Coa7, Coa8, Coasy, Cog2, Cog3, Cog4, Cog5, Cog6, Cog7, Cog8, Coil, Col13a1, Col18a1, Col22a1, Col23a1, Col27a1,
Col5a3, Col6a2, Colgalt1, Commd1, Commd10, Commd1b, Commd2, Commd3, Commd4, Commd5, Commd6, Commd7, Commd8, Commd9, Comt, Comtd1, Cop1, Copa, Copb1, Copb2, Cope, Copg1, Copg2, Coprs, Cops2,
Cops3, Cops4, Cops5, Cops6, Cops7a, Cops7b, Cops8, Cops9, Copz1, Coq10a, Coq10b, Coq2, Coq3, Coq4, Coq5, Coq6, Coq8a, Coq8b, Coq9, Coro1a, Coro1b, Coro1c, Coro2a, Coro2b, Coro7,
Cotl1, Cox10, Cox11, Cox14, Cox15, Cox16, Cox17, Cox18, Cox19, Cox4i1, Cox5a, Cox5b, Cox5b-ps, Cox6a1, Cox6b1, Cox6b2, Cox6c, Cox7a1, Cox7a2, Cox7b, Cox7c, Coxfa4, Cpap, Cpd, Cpe,
Cpeb2, Cpeb3, Cplane1, Cplane2, Cplx3, Cpm, Cpne1, Cpne3, Cpne4, Cpne7, Cpne9, Cpox, Cpsf1, Cpsf2, Cpsf3, Cpsf4, Cpsf6, Cpsf7, Cpt1a, Cpt1b, Cpt2, Cptp, Cpxm1, Cpz, Cr1l,
Cradd, Cramp1, Crat, Crb1, Crb3, Crbn, Crcp, Creb1, Creb3, Creb3l1, Creb3l2, Crebl2, Crebrf, Crebzf, Creg1, Creld1, Creld2, Crem, Crhr1, Crip1, Crip2, Cript, Cripto, Crispld2, Crk,
Crkl, Crlf3, Crls1, Crmp1, Crnkl1, Crocc, Crot, Crtac1, Crtap, Crtc1, Crtc2, Crxos, Cry1, Crybg1, Cryl1, Cryz, Cryzl1, Cryzl2, Cs, Csde1, Cse1l, Csgalnact1, Csmd3, Csnk1a1, Csnk1d,
Csnk1g1, Csnk1g2, Csnk1g3, Csnk2b, Cspp1, Csrnp2, Csrnp3, Csrp1, Csrp2, Cst3, Cstb, Cstf1, Cstf2, Cstf2t, Cstf3, Ctag2l1, Ctbp1, Ctbs, Ctc1, Ctdnep1, Ctdp1, Ctdsp1, Ctdsp2, Ctdspl, Ctdspl2,
Cth, Ctif, Ctnna3, Ctnnal1, Ctnnb1, Ctnnbl1, Ctnnd1, Ctns, Ctps1, Ctr9, Ctsa, Ctsb, Ctsc, Ctsd, Ctsl, Ctsz, Cttn, Cttnbp2nl, Ctu1, Ctu2, Cuedc1, Cuedc2, Cul1, Cul2, Cul3,
Cul4a, Cul4b, Cul5, Cul7, Cul9, Cuta, Cutc, Cwc15, Cwc22, Cwc25, Cwf19l1, Cwf19l2, Cx3cl1, Cxadr, Cxcl3, Cxxc1, Cxxc5, Cyb561d1, Cyb561d2, Cyb5a, Cyb5d1, Cyb5d2, Cyb5r1, Cyb5r2, Cyb5r4,
Cyb5rl, Cyba, Cybc1, Cyc1, Cycs, Cyct, Cyfip2, Cyhr1, Cyld, Cyp20a1, Cyp27a1, Cyp2j6, Cyp2s1, Cyp2u1, Cyp39a1, Cyp46a1, Cyp4f13, Cyp4f15, Cyp4f16, Cyp4f17, Cyp51, Cyp7b1, Cypt3, Cyren, Cyrib,
Cystm1, Cyth2, Cyth3, Czib, D16Ertd472e, D1Pas1, D2hgdh, D330020A13Rik, D3Ertd751e, D430019H16Rik, D5Ertd579e, D630036H23Rik, D8Ertd738e, D930048N14Rik, Daam1, Dab2, Dach1, Dact2, Dact3, Dad1, Dag1, Daglb, Dalrd3, Dand5, Dap,
Dap3, Dapk3, Dapp1, Dars1, Dars2, Daxx, Dazap1, Dazap2, Dbf4, Dbi, Dbil5, Dbn1, Dbnl, Dbp, Dbr1, Dbt, Dcaf1, Dcaf10, Dcaf12, Dcaf12l1, Dcaf13, Dcaf15, Dcaf17, Dcaf4, Dcaf5,
Dcaf6, Dcaf7, Dcaf8, Dcakd, Dcbld2, Dck, Dclk2, Dclre1a, Dclre1b, Dclre1c, Dcp1a, Dcp1b, Dcp2, Dcph1, Dcps, Dcst1, Dctd, Dctn2, Dctn3, Dctn4, Dctn5, Dctn6, Dctpp1, Dcun1d3, Dcun1d4,
Dcun1d5, Dda1, Ddah2, Ddb1, Ddb2, Ddhd1, Ddhd2, Ddi2, Ddias, Ddit3, Ddit4, Ddr1, Ddrgk1, Ddt, Ddx1, Ddx10, Ddx11, Ddx17, Ddx18, Ddx19a, Ddx19b, Ddx20, Ddx21, Ddx23, Ddx24,
Ddx25, Ddx27, Ddx31, Ddx39a, Ddx39b, Ddx3x, Ddx41, Ddx42, Ddx43, Ddx46, Ddx47, Ddx49, Ddx50, Ddx51, Ddx52, Ddx54, Ddx55, Ddx56, Ddx59, Deaf1, Decr1, Decr2, Dedd, Def6, Degs1,
Degs2, Dek, Dele1, Dennd10, Dennd1a, Dennd1b, Dennd2b, Dennd2c, Dennd3, Dennd4a, Dennd4b, Dennd4c, Dennd5a, Denr, Depdc1a, Depdc5, Depdc7, Deptor, Dera, Derl1, Derl2, Derpc, Desi1, Desi2, Det1,
Dexi, Dffa, Dffb, Dgat1, Dgat2, Dgcr2, Dgcr6, Dgcr8, Dgkd, Dgke, Dgkq, Dgkz, Dglucy, Dguok, Dhcr24, Dhcr7, Dhdds, Dhdh, Dhfr, Dhodh, Dhps, Dhrs1, Dhrs11, Dhrs13, Dhrs7,
Dhrs7b, Dhtkd1, Dhx15, Dhx16, Dhx29, Dhx30, Dhx32, Dhx33, Dhx34, Dhx35, Dhx36, Dhx37, Dhx40, Dhx8, Dhx9, Diablo, Diaph1, Diaph2, Diaph3, Dicer1, Dido1, Dimt1, Dio3, Dip2b, Dipk1a,
Dipk2a, Diras2, Dis3, Dis3l2, Disp1, Disp2, Disp3, Dixdc1, Dkc1, Dkkl1, Dlc1, Dld, Dleu7, Dlg1, Dlg3, Dlg4, Dlgap4, Dll1, Dll3, Dlst, Dlx1, Dlx2, Dmac1, Dmac2, Dmac2l,
Dmap1, Dmbx1, Dmc1, Dmrt2, Dmrta2, Dmrtc2, Dmtf1, Dmwd, Dmxl1, Dmxl2, Dna2, Dnaaf10, Dnaaf4, Dnaaf5, Dnah1, Dnah11, Dnah17, Dnai1, Dnai2, Dnai3, Dnai4, Dnai7, Dnaja1, Dnaja2, Dnaja3,
Dnajb11, Dnajb12, Dnajb14, Dnajb2, Dnajb4, Dnajb5, Dnajb6, Dnajb9, Dnajc1, Dnajc11, Dnajc12, Dnajc13, Dnajc14, Dnajc15, Dnajc17, Dnajc18, Dnajc19, Dnajc21, Dnajc22, Dnajc24, Dnajc25, Dnajc27, Dnajc28, Dnajc3, Dnajc30,
Dnajc5, Dnajc5b, Dnajc6, Dnajc7, Dnajc8, Dnajc9, Dnal1, Dnal4, Dnali1, Dnase1l1, Dnase2a, Dnd1, Dner, Dnhd1, Dnlz, Dnm1, Dnm1l, Dnm2, Dnm3, Dnmt1, Dnmt3a, Dnmt3b, Dnpep, Dnph1, Dnttip1,
Dnttip2, Dock4, Dock5, Dock9, Dohh, Dok1, Dolk, Dolpp1, Donson, Dop1b, Dot1l, Dpcd, Dpep3, Dpf1, Dpf2, Dph1, Dph2, Dph3, Dph5, Dph7, Dpm1, Dpm2, Dpm3, Dpp3, Dpp6,
Dpp7, Dpp8, Dpp9, Dppa3, Dppa5a, Dpy19l1, Dpy19l3, Dpy19l4, Dpysl2, Dpysl3, Dram2, Drap1, Drc10, Drc2, Drc4, Drc5, Drd2, Drg1, Drg2, Drosha, Dscc1, Dsel, Dst, Dstn, Dstyk,
Dtd1, Dtd2, Dtl, Dtwd1, Dtwd2, Dtx2, Dtymk, Dus1l, Dus2, Dus4l, Dusp1, Dusp10, Dusp11, Dusp12, Dusp14, Dusp19, Dusp28, Dusp4, Dusp5, Dusp6, Dut, Dux, Dvl1, Dvl2, Dxo,
Dym, Dync1h1, Dync1i2, Dync1li1, Dync2h1, Dync2i1, Dync2li1, Dynll1, Dynll2, Dynlrb2, Dynlt1, Dynlt2b, Dyrk1a, Dyrk1b, Dyrk2, Dyrk3, Dzank1, Dzip3, E030030I06Rik, E230025N22Rik, E2f2, E2f3, E2f4, E2f5, E2f6,
E2f7, E4f1, Eaf1, Eaf2, Eapp, Ears2, Ebag9, Ebf2, Ebf4, Ebna1bp2, Ebp, Ebpl, Ecd, Ece1, Ece2, Ech1, Echdc1, Echs1, Eci1, Eci2, Ecpas, Ecsit, Ect2, Eda2r, Edar,
Edc3, Edc4, Edem1, Edem2, Edem3, Edf1, Edn1, Ednra, Edrf1, Eea1, Eed, Eef1a1, Eef1akmt1, Eef1akmt2, Eef1akmt3, Eef1akmt4, Eef1b2, Eef1d, Eef1e1, Eef1g, Eef2, Eef2k, Eef2kmt, Eefsec, Eeig1,
Eepd1, Efcab11, Efcab12, Efcab14, Efcab3, Efemp1, Efemp2, Efhc1, Efhd1, Efl1, Efna1, Efna4, Efnb2, Efnb3, Efr3a, Egf, Egln1, Egln2, Egln3, Egr1, Egr2, Egr4, Ehbp1, Ehd1, Ehd2,
Ehd3, Ehd4, Ehmt1, Ehmt2, Eid2, Eid2b, Eif1, Eif1ad, Eif1ax, Eif2a, Eif2ak1, Eif2ak2, Eif2ak3, Eif2ak4, Eif2b1, Eif2b3, Eif2b4, Eif2b5, Eif2d, Eif2s1, Eif2s2, Eif2s3x, Eif3a, Eif3b, Eif3c,
Eif3d, Eif3e, Eif3f, Eif3g, Eif3h, Eif3i, Eif3j1, Eif3k, Eif3l, Eif3m, Eif4a1, Eif4a2, Eif4a3, Eif4b, Eif4e, Eif4e2, Eif4e3, Eif4ebp1, Eif4ebp2, Eif4enif1, Eif4g1, Eif4g2, Eif4g3, Eif4h, Eif5,
Eif5a, Eif5a2, Eif5b, Eif6, Elac2, Elavl1, Elavl2, Elavl3, Elavl4, Elf1, Elf2, Elf3, Elf5, Elfn1, Elk4, Ell, Ell2, Ell3, Elmo1, Elmod2, Elmod3, Eloa, Elob, Eloc, Elof1,
Elovl1, Elovl5, Elovl6, Elp1, Elp2, Elp3, Elp4, Elp5, Elp6, Emc1, Emc10, Emc2, Emc3, Emc4, Emc6, Emc7, Emc8, Emc9, Emd, Eme1, Eme2, Emg1, Emid1, Eml4, Eml5,
Eml6, Emsy, Emx1, En2, Endog, Engase, Enkd1, Enkur, Eno1, Eno4, Enox2, Enpp4, Enpp5, Ensa, Entpd2, Entpd6, Entpd7, Entr1, Entrep3, Eny2, Eogt, Ep300, Ep400, Epas1, Epb41,
Epb41l2, Epb41l4a, Epb41l5, Epc1, Epc2, Epg5, Epha2, Epha6, Epha7, Ephb1, Ephb3, Ephb4, Ephx1, Ephx2, Epm2a, Epm2aip1, Epn1, Epo, Epop, Eprs1, Eps15, Eps15l1, Eps8l2, Eral1, Erbb2,
Erc1, Erc2, Ercc1, Ercc2, Ercc3, Ercc4, Ercc5, Ercc6, Ercc6l, Ercc6l2, Ercc8, Erg28, Ergic2, Erh, Eri1, Eri2, Erich1, Erlec1, Erlin1, Erlin2, Ermp1, Ern1, Ero1a, Ero1b, Erp29,
Erp44, Errfi1, Esco2, Esd, Esf1, Espl1, Espn, Esr2, Esrp2, Esrrb, Ess2, Esyt1, Esyt2, Esyt3, Etaa1, Etf1, Etfa, Etfbkmt, Etfdh, Etfrf1, Ethe1, Etl4, Etnk1, Etnk2, Ets2,
Etv1, Etv3, Etv4, Etv5, Etv6, Evc, Evc2, Evi5, Evi5l, Evl, Ewsr1, Exd1, Exo1, Exo5, Exoc1, Exoc2, Exoc3, Exoc4, Exoc5, Exoc6, Exoc6b, Exoc7, Exoc8, Exog, Exosc1,
Exosc10, Exosc2, Exosc3, Exosc4, Exosc5, Exosc7, Exosc9, Ext1, Ext2, Extl1, Extl2, Extl3, Eya3, Ezh1, Ezh2, Ezr, F11r, F2r, F2rl1, F8, Fa2h, Faap100, Faap24, Fabp3, Fabp5,
Fadd, Fads1, Fads2, Fads6, Faf1, Faf2, Fah, Fahd1, Fahd2a, Faim, Fam107b, Fam110a, Fam110c, Fam114a2, Fam117a, Fam120b, Fam120c, Fam131a, Fam133b, Fam135a, Fam13b, Fam149b, Fam151b, Fam161b, Fam162a,
Fam167a, Fam168b, Fam171b, Fam174a, Fam174c, Fam185a, Fam193a, Fam193b, Fam204a, Fam216a, Fam219a, Fam219b, Fam221b, Fam222a, Fam222b, Fam227a, Fam227b, Fam228b, Fam229b, Fam241a, Fam32a, Fam3a, Fam3c, Fam43a, Fam50a,
Fam53a, Fam53c, Fam72a, Fam76a, Fam76b, Fam89b, Fam8a1, Fam90a1b, Fam91a1, Fam98a, Fam98b, Fam98c, Fan1, Fanca, Fancb, Fancc, Fancd2, Fancd2os, Fance, Fancf, Fanci, Fancl, Fancm, Far1, Farp2,
Fars2, Farsa, Farsb, Fasn, Fastk, Fastkd1, Fastkd2, Fastkd3, Fastkd5, Fau, Faxc, Fbf1, Fbh1, Fbl, Fblim1, Fbll1, Fbln2, Fbn1, Fbp1, Fbrsl1, Fbxl12, Fbxl13, Fbxl18, Fbxl19, Fbxl2,
Fbxl21, Fbxl3, Fbxl4, Fbxl5, Fbxl6, Fbxl9, Fbxo10, Fbxo11, Fbxo15, Fbxo16, Fbxo21, Fbxo22, Fbxo25, Fbxo28, Fbxo3, Fbxo30, Fbxo31, Fbxo33, Fbxo34, Fbxo36, Fbxo38, Fbxo41, Fbxo43, Fbxo45, Fbxo46,
Fbxo47, Fbxo48, Fbxo5, Fbxo6, Fbxo8, Fbxo9, Fbxw11, Fbxw17, Fbxw2, Fbxw5, Fbxw7, Fbxw8, Fbxw9, Fcf1, Fcho1, Fcho2, Fchsd1, Fcsk, Fdft1, Fdps, Fdx1, Fdx2, Fdxacb1, Fdxr, Fech,
Fem1a, Fem1b, Fem1c, Ferry3, Fgd1, Fgd4, Fgd5, Fgf4, Fgfr1, Fgfr1op2, Fgfr2, Fgfr4, Fgfrl1, Fggy, Fh1, Fhip1b, Fhip2a, Fhit, Fhl4, Fhod1, Fibp, Ficd, Fig4, Fignl1, Fip1l1,
Fis1, Fitm2, Fiz1, Fkbp11, Fkbp15, Fkbp1a, Fkbp1b, Fkbp2, Fkbp3, Fkbp4, Fkbp7, Fkbp8, Fkbp9, Fktn, Flad1, Flcn, Flna, Flot1, Flot2, Flrt3, Flt3l, Flvcr1, Flvcr2, Flywch1, Flywch2,
Fmc1, Fmn1, Fmn2, Fmnl3, Fmo5, Fmr1, Fmr1nb, Fn1, Fn3krp, Fnbp1, Fnbp1l, Fnbp4, Fndc11, Fndc3a, Fndc3b, Fndc4, Fnip1, Fnta, Fntb, Focad, Fos, Fosb, Foxa3, Foxc2, Foxd2,
Foxh1, Foxi3, Foxj3, Foxk1, Foxn2, Foxn3, Foxn4, Foxo1, Foxo3, Foxo4, Foxo6, Foxp1, Foxp2, Foxp4, Foxred1, Foxred2, Foxs1, Fpgs, Fpgt, Frat1, Frat2, Frem2, Frg1, Frg2f1, Frmd4a,
Frmd5, Frmd6, Frmd8, Frs2, Frs3, Fry, Fryl, Fscn1, Fsd1, Fsip1, Fstl3, Fstl5, Fth1, Ftl1, Fto, Ftsj1, Ftsj3, Fubp1, Fubp3, Fuca1, Fuca2, Fundc1, Fundc2, Fuom, Fus,
Fut10, Fuz, Fv1, Fxr1, Fxr2, Fxyd3, Fyb1, Fyco1, Fyn, Fyttd1, Fzd10, Fzd4, Fzd5, Fzd6, Fzd7, Fzd8, Fzd9, G2e3, G3bp1, G3bp2, G6pc3, G6pdx, Gaa, Gab1, Gabarap,
Gabarapl1, Gabarapl2, Gabbr1, Gabpb1, Gabpb2, Gabra5, Gabrb3, Gabrp, Gadd45a, Gadd45b, Gadd45g, Gak, Galc, Gale, Galk1, Galk2, Galm, Galns, Galnt10, Galnt13, Galnt15, Galnt18, Galnt2, Galnt6, Galnt9,
Galr3, Galt, Gamt, Gan, Ganab, Ganc, Gap43, Gapdh, Gapvd1, Gar1, Garem1, Garem2, Garin1a, Garin5a, Garre1, Gars1, Gart, Gas2, Gas2l1, Gas2l3, Gas6, Gata4, Gatad2a, Gatad2b, Gatb,
Gatc, Gatd1, Gatd3a, Gba1, Gba2, Gbe1, Gbf1, Gbp4, Gbx2, Gca, Gcat, Gcc1, Gcc2, Gcdh, Gcfc2, Gch1, Gclc, Gclm, Gcn1, Gcnt1, Gcnt2, Gcsh, Gdap1, Gdap2, Gde1,
Gdf1, Gdf9, Gdi1, Gdi2, Gdpd1, Gdpd4, Gdpgp1, Gemin2, Gemin4, Gemin5, Gemin6, Gen1, Get1, Get3, Get4, Gfer, Gfm1, Gfm2, Gfod2, Gfpt1, Gfpt2, Gfus, Gga1, Gga2, Gga3,
Ggact, Ggct, Ggcx, Ggh, Ggnbp1, Ggnbp2, Ggps1, Ggt7, Ggta1, Gh, Ghitm, Ghr, Gid4, Gid8, Gigyf2, Gin1, Ginm1, Gins1, Gins2, Gins3, Gins4, Git1, Git2, Gja4, Gjb3,
Gk, Gk5, Gla, Glb1, Glb1l, Glb1l2, Glce, Gldc, Gle1, Gli3, Glipr2, Glis3, Glmn, Glmp, Glo1, Glod4, Glp1r, Glra1, Glrx3, Gls, Gls2, Glt1d1, Glt8d1, Gltp, Glud1,
Glul, Glyr1, Gm10190, Gm10549, Gm10643, Gm10644, Gm10699, Gm10715, Gm10717, Gm10718, Gm10719, Gm10720, Gm10722, Gm10778, Gm10801, Gm10941, Gm11042, Gm11168, Gm11175, Gm11992, Gm12258, Gm14393, Gm14401, Gm14418, Gm14443,
Gm15446, Gm16253, Gm17535, Gm19426, Gm20390, Gm20422, Gm20431, Gm20449, Gm20458, Gm20503, Gm20517, Gm20518, Gm20521, Gm20604, Gm20695, Gm20696, Gm20708, Gm20715, Gm21411, Gm21738, Gm21863, Gm21969, Gm21974, Gm21985, Gm21992,
Gm2381, Gm26920, Gm26938, Gm26965, Gm27021, Gm27029, Gm28036, Gm28041, Gm28042, Gm28043, Gm28044, Gm28047, Gm28539, Gm28557, Gm28778, Gm29394, Gm29427, Gm29609, Gm2a, Gm3625, Gm37988, Gm42688, Gm42791, Gm42878, Gm42957,
Gm43517, Gm43552, Gm43720, Gm43738, Gm44503, Gm49342, Gm49486, Gm5113, Gm5134, Gm5148, Gm527, Gm5447, Gm5464, Gm5468, Gm5475, Gm5617, Gm6658, Gm6871, Gm7008, Gm9, Gm973, Gm9776, Gm9903, Gm9922, Gm9925

Transcription factor: Ncapd3 (non-SMC condensin II complex, subunit D3)
